GO term: vesicle budding from membrane
Species: Arabidopsis thaliana
Database: Gene Ontology annotations
Description: The evagination of a membrane, resulting in formation of a vesicle.
Identifier: GO:0006900
Synonyms: membrane evagination; vesicle biosynthesis; vesicle formation
Parent terms: is a vesicle organization; is a membrane organization; part of vesicle-mediated transport
Child terms with annotated genes: vesicle coat assembly (3); COPI-coated vesicle budding (3); Golgi vesicle budding (4); intralumenal vesicle formation (5); COPII-coated vesicle budding (15)
Aspect: biological process
Evidence codes: IBA biological aspect of ancestor

Genes annotated directly: involved in, IBA (24):
- AT1G03050 (ENTH/ANTH/VHS superfamily protein)
- AT1G05020 (ENTH/ANTH/VHS superfamily protein)
- AT1G14686 (ENTH/ANTH/VHS superfamily protein)
- AT1G14910 (ENTH/ANTH/VHS superfamily protein)
- AT1G25240 (ENTH/VHS/GAT family protein)
- AT1G33340 (ENTH/ANTH/VHS superfamily protein)
- AT1G68110 (ENTH/ANTH/VHS superfamily protein)
- AT2G01600 (ENTH/ANTH/VHS superfamily protein)
- AT2G01920 (ENTH/VHS/GAT family protein)
- AT2G25430 (epsin N-terminal homology (ENTH) domain-containing protein / clathrin assembly protein-like protein)
- AT4G02650 (ENTH/ANTH/VHS superfamily protein)
- AT4G25940 (ENTH/ANTH/VHS superfamily protein)
- AT4G32285 (ENTH/ANTH/VHS superfamily protein)
- AT4G40080 (ENTH/ANTH/VHS superfamily protein)
- AT5G10410 (ENTH/ANTH/VHS superfamily protein)
- AT5G35200 (ENTH/ANTH/VHS superfamily protein)
- AT5G57200 (ENTH/ANTH/VHS superfamily protein)
- AT5G65370 (ENTH/ANTH/VHS superfamily protein)
- SNF7.1 (SNF7 family protein)
- SNF7.2 (SNF7 family protein)
- VPS20.1 (SNF7 family protein)
- VPS20.2 (vacuolar protein sorting-associated protein 20.2)
- VPS60.1 (SNF7 family protein)
- VPS60.2 (SNF7 family protein)

Further genes annotated to more specific terms (22):
- CEF (uncharacterized protein)
- ERMO2 (Sec23/Sec24 protein transport family protein)
- AT3G63460 (transducin family protein / WD-40 repeat family protein)
- ALA3 (aminophospholipid ATPase 3)
- AT3G23660 (Sec23/Sec24 protein transport family protein)
- AT1G05520 (Sec23/Sec24 protein transport family protein)
- AT2G27460 (sec23/sec24 transport family protein)
- AT1G20110 (RING/FYVE/PHD zinc finger superfamily protein)
- RPA (root and pollen arfgap)
- AT3G01340 (Transducin/WD40 repeat-like superfamily protein)
- AT4G32640 (Sec23/Sec24 protein transport family protein)
- AT2G30050 (transducin family protein / WD-40 repeat family protein)
- VPS24.1 (SNF7 family protein)
- AT1G18830 (Transducin/WD40 repeat-like superfamily protein)
- VPS2.1 (SNF7 family protein)
- AT4G14160 (Sec23/Sec24 protein transport family protein)
- AT5G43670 (Sec23/Sec24 protein transport family protein)
- AGD9 (ARF-GAP domain 9)
- AGD8 (ARF-GAP domain 8)
- TET8 (tetraspanin8)
- AT4G01810 (Sec23/Sec24 protein transport family protein)
- AT2G21630 (Sec23/Sec24 protein transport family protein)
